# Fetal pleural effusion

Organism: Homo sapiens
Source: Human Phenotype Ontology gene annotations

Fetal pleural effusion is the accumulation of excess fluid in the layers of tissue (pleura) lining the lungs and wall of the chest. It may be primary, also termed hydrothorax, occurring as an isolated finding or it may be secondary, most commonly resulting from non-immune hydrops.

Genes with this phenotype in their diseases (7):
- RHD (Rh blood group D antigen): Rh isoimmunization (OMIM:619462)
- LZTR1 (leucine zipper like post translational regulator 1): Noonan syndrome 2 (OMIM:605275, 1/4)
- THSD1 (thrombospondin type 1 domain containing 1): lymphatic malformation 13 (OMIM:620244, 4/5)
- CRLS1 (cardiolipin synthase 1): combined oxidative phosphorylation deficiency 57 (OMIM:620167, 1/4)
- MDFIC (MyoD family inhibitor domain containing): lymphatic malformation 12 (OMIM:620014, 7/7)
- NUP88 (nucleoporin 88): fetal akinesia deformation sequence 4 (OMIM:618393, 1/5)
- NEXN (nexilin F-actin binding protein): autosomal recessive dilated cardiomyopathy 2M (OMIM:621261, 2/2)

Further genes annotated to more specific terms (1):
- THOC2 (THO complex subunit 2)

Identifier: HP:0025676
Parent terms: is a Abnormal fetal pulmonary morphology
Child terms with annotated genes: Fetal chylothorax (1); Fetal hydrothorax (1)
